Organism: Rattus norvegicus
Source: Gene Ontology annotations
Aspect: biological process
Evidence codes: IEA electronic annotation; ISO sequence orthology

Genes annotated directly (1):
- Smad4 (SMAD family member 4): involved in, IEA; ISO

GO term: negative regulation of cardiac myofibril assembly
Any process that stops, prevents or reduces the frequency, rate or extent of cardiac myofibril assembly.
Identifier: GO:1905305
Synonyms: down regulation of cardiac myofibril assembly; down regulation of cardiac myofibril development; down regulation of cardiac myofibril morphogenesis; down-regulation of cardiac myofibril assembly; down-regulation of cardiac myofibril development; down-regulation of cardiac myofibril morphogenesis
Parent terms: is a negative regulation of cytoskeleton organization; is a negative regulation of organelle assembly; is a negative regulation of supramolecular fiber organization; is a regulation of cardiac myofibril assembly; is a negative regulation of cardiac muscle cell differentiation
Regulates: negatively regulates cardiac myofibril assembly
